# EP300 21415370 ChIP-Seq HL-1 Mouse

Organism: Mus musculus
Source: Enrichr library ChEA 2022
Set type: target genes near binding peaks of a transcription factor in ChIP experiments
Resource: https://maayanlab.cloud/chea3/

Genes (600):
A4galt, Abca4, Abcb5, Abhd10, Abhd12, Ablim1, Actl7b, Actn2, Actr3, Adam19, Adamts15, Adamts5, Adamtsl1, Add3, Adi1, Adk, Adm, Adora3, Adprhl1, Aff1, Ahcy, Ahnak, Akap6, Aldh1a2, Ampd3,
Angel1, Ank1, Ankra2, Ankrd1, Anxa10, Anxa13, Anxa3, Ap1s3, Apob, Apobec4, App, Aptx, Arhgap21, Arid1b, Arl4a, Arl4c, Armc2, Arnt2, Arpc3, Asb15, Asxl1, Atad2b, Atp1a1, Atp1b1, Atp6v1c1,
Atp6v1g1, Auts2, Axin2, B3gnt2, Bach2, Bag5, Bambi, Banp, Barhl2, Barx2, Bbox1, Bcar1, Bcl10, Bcl2l1, Bcl2l11, Blcap, Blk, Bmper, Brf2, Btg1, C1ql2, Cacna1d, Cacnb2, Cap2, Caskin1,
Cav1, Cblb, Cbll1, Ccdc81, Ccl20, Ccnl1, Cct2, Cct7, Cdc42ep3, Cdc7, Cdh13, Cdh2, Cdh26, Cdyl, Cenpn, Cerk, Cgnl1, Chrm2, Chst11, Chst12, Cirbp, Cisd2, Clasp1, Cldn12, Cldn23,
Clic5, Cmtm3, Cmtm4, Cnnm2, Cntn2, Cobll1, Cog6, Cog7, Col4a1, Col4a2, Col4a3, Col5a2, Coq2, Cox17, Cp, Cpa5, Creb3l2, Crip2, Crispld2, Crygd, Csf1, Csrp1, Csrp3, Ctnna1, Cttnbp2nl,
Cxcl12, Cpn1, Daam1, Dag1, Dbt, Dclk3, Dcp1b, Ddc, Ddr1, Dgcr2, Dgkb, Dhx37, Dip2b, Dip2c, Disc1, Dkk4, Dlc1, Dntt, Dock10, Dpysl3, Drd3, Dtna, Dynlrb1, Egln1, Ehd4,
Eif4enif1, Eln, Emilin2, En1, Epb41l2, Epha4, Ephb3, Erbb4, Ets2, Etv1, Etv6, Ext1, F2rl1, Fam50b, Fanca, Fbln2, Fbn2, Fez2, Fgf12, Fgf20, Fgfr1, Fgfr3, Fhod3, Fig4, Fign,
Flrt2, Flrt3, Folr1, Fos, Foxb2, Foxl1, Foxp1, Fras1, Frmd6, Frrs1, Fstl1, Furin, FUT10, Fzd6, Fzd8, Galc, Galnt2, Gata4, Gbf1, Gcnt1, Gcnt2, Gdf6, Gfpt2, Ghr, Gja5,
Gjb5, Gls, Gmds, Gmpr, Gna12, Gna14, Gng12, Got1l1, Gpr22, Gpr39, Gpr88, Grb10, Gria1, Grik4, Grin2c, Grk5, Gse1, Gtpbp10, Hbp1, Hcn1, Heg1, Herpud2, Hif1a, Hint1, Hltf,
Hmcn1, Hmga2, Hoxa1, Hoxa3, Hrh4, Hsbp1, Hsf2, Hsf2bp, Hunk, Icos, Id2, Ift122, Igf1r, Igf2r, Igfbp3, Il12b, Il1r2, Il2, Il23r, Il6st, Il7, Impg2, Inpp5a, Insig1, Ints9,
Iqch, Itgb1, Iyd, Jam3, Josd2, Elk3, Kcnj5, Kcnk1, Kcns2, Kif16b, Kif26b, Kif6, Kifap3, Klf7, Klhdc4, Krtap5-4, Lars2, Lbh, Lbr, Lcmt1, Lgr6, Lhfpl2, Lifr, Lmo7, Lmod2,
Lrig1, Lrrc10, Lrrc2, Lrrfip1, Lrrfip2, Lsm3, Lsp1, Lta4h, Ltbp1, Luc7l, Ly6e, Lyzl1, Mab21l2, Mad2l1, Mael, Magi1, Map2k4, Mb, Mbnl1, Mcf2l, Mcfd2, Mdc1, Mdfic, Me3, Med21,
Med27, Mgat4a, Mgat5, Mical2, Mical3, Mmp28, Mogat1, Mpdz, Mphosph6, Mrpl39, Mrps33, Mybphl, Mycn, Myh10, Myl7, Myom2, Nab1, Nanog, Nav1, Nbea, Ncam1, Ncoa1, Ndufs7, Nedd4l, Nenf,
Nfe2l2, Nfib, Nfkb1, Nfu1, Nmur2, Nos1ap, Noxa1, Npr3, Nr1h4, Nr2e3, Nrap, Nrp1, Nrp2, Nt5c1b, Ntn4, Ntsr1, Nuak1, Nuak2, Nxt1, Olfml2b, Opcml, Opn4, Oprm1, Osbpl10, Osbpl2,
Osr1, Otub2, Otud4, Otud6b, Oxr1, Pam, Pank1, Panx1, Paqr8, Pard3, Pard3b, Parvg, Pawr, Pcdhgc4, Pcna, Pcolce2, Pcsk5, Pde4b, Pde4d, Pde7b, Pde9a, Pdik1l, Pdk4, Pdlim3, Pdlim5,
Pdzd2, Pecam1, Pgbd5, Pgm2, Phactr2, Phlda1, Phldb2, Phox2b, Pink1, Pip4k2a, Pitpnm2, Pkd1l2, Pkp2, Plek2, Plekha6, Plekhf2, Pln, Pnmt, Pnrc1, Popdc2, Popdc3, Pparg, Ppat, Ppil1, Ppp1r12a,
Ppp1r16b, Ppp1r3b, Ppp2r2b, Ppp2r5a, Prdm5, Prim2, Prkaa2, Prkag2, Prkce, Prkci, Prss22, Prss27, Pthlh, Ptn, Ptprg, Ptprk, Ptprq, Ptx3, Pum2, Pmp22, Tns1, Rab28, Rabgap1l, Ralb, Ranbp3,
Rapgef5, Raph1, Rasgef1b, Rasgrp3, Rasl11b, Rassf6, Rbm19, Rbm24, Rbms3, Rbpj, Rbpms, Rcan2, Rdh14, Rere, Rftn1, Rgs12, Rgs6, Rhou, Rnd1, Rnd3, Rnf32, Rngtt, Ror1, Rpl26, Rpl29,
Rpl31, Rras2, Rspo2, Ryr2, Samd8, Sash1, Sbf2, Scara3, Scmh1, Scn10a, Scrg1, Sema5a, Sla, Sertad2, Setd6, Sfi1, Sfrp1, Sgms1, Sh3bp5, Shb, Shroom3, Sipa1l1, Sipa1l2, Sipa1l3, Slain2,
Slc16a1, Slc16a12, Slc1a3, Slc1a7, Slc22a1, Slc30a5, Slc35c1, Slc35f3, Slc41a2, Slc46a2, Slc4a4, Slc6a17, Slc6a6, Slc8a1, Slc9a4, Slco3a1, Slit2, Sltm, Smad7, Smarcal1, Smoc2, Smu1, Smurf1, Snapc3, Sncaip,
Sntg2, Snx10, Snx30, Sorbs1, Sorbs2, Sorcs2, Sostdc1, Sp4, Spink2, Spint2, Spon1, Spsb1, Srbd1, Srpk2, Srrm1, St3gal2, Stard13, Stard4, Stim2, Stk39, Stmn2, Stxbp6, Sucla2, Suds3, Sulf2,
Syn2, Syn3, Syne2, Sytl2, Tacc2, Taf3, Tap2, Tasp1, Tbc1d7, Tbc1d8, Tbl1xr1, Tbx18, Tbx3, Tbx5, Tbxas1, Tcf7l2, Tekt4, Tfip11, Tg, Tgfbr3, Thbs2, Thnsl1, Tle3, Tln2, Tm9sf3,
Tm9sf4, Tmem163, Tmem185b, Tmod1, Tmprss9, Tnfaip3, Tnfrsf21, Tnfsf13b, Tnnt2, Tns3, Tom1l2, Trap1, Trerf1, Trib2, Trim44, Trim67, Trmt11, Tsc22d1, Tshz1, Tspyl5, Ttc29, Ttll11, Ttpa, Twsg1, Txlnb,
Ugdh, Unc13c, Unc5d, Usf1, Ush1c, Usp10, Usp12, Usp29, Vasn, Vcam1, Vldlr, Vsnl1, Wdfy3, Wee1, Wnt16, Wrnip1, Xrcc4, Ypel5, Ythdc1, Zc3h11a, Zc3h7b, Zfand3, Zfr, Zhx3, Zzz3

Study: PMID:21415370
